Organism: Danio rerio
Source: Gene Ontology annotations
Aspect: molecular function
Evidence codes: IBA biological aspect of ancestor; IDA direct assay; IEA electronic annotation

Genes annotated directly (3):
- slc4a4a (solute carrier family 4 member 4a): enables, IDA PMID:19625604
- slc4a4b (solute carrier family 4 member 4b): enables, IBA; IEA
- slc4a7 (solute carrier family 4 member 7): enables, IBA

GO term: sodium:bicarbonate symporter activity
Enables the transfer of a solute or solutes from one side of a membrane to the other according to the reaction: Na+(out) + HCO3-(out) = Na+(in) + HCO3-(in).
Identifier: GO:0008510
Synonyms: sodium:hydrogencarbonate symporter activity
Parent terms: is a solute:sodium symporter activity; is a monoatomic cation:bicarbonate symporter activity
